TG(24:1(15Z)/20:1(11Z)/20:3n6)
Homo sapiens, Harmonizome dataset HMDB Metabolites of Enzymes

Link: http://www.hmdb.ca/metabolites/HMDB52097
Set type: metabolite
Association: protein-metabolite associations by manual literature curation
Measurement: association by literature curation

Genes (34):
- MOGAT2 (monoacylglycerol O-acyltransferase 2)
- CES1 (carboxylesterase 1)
- APOA4 (apolipoprotein A4)
- PNLIPRP1 (pancreatic lipase related protein 1)
- LIPF (lipase F, gastric type)
- MTTP (microsomal triglyceride transfer protein)
- APOC3 (apolipoprotein C3)
- P4HB (prolyl 4-hydroxylase subunit beta)
- PNLIPRP2 (pancreatic lipase related protein 2 (gene/pseudogene))
- SLC27A1 (solute carrier family 27 member 1)
- PLB1 (phospholipase B1)
- MOGAT3 (monoacylglycerol O-acyltransferase 3)
- PNPLA3 (patatin like domain 3, 1-acylglycerol-3-phosphate O-acyltransferase)
- APOA1 (apolipoprotein A1)
- LIPG (lipase G, endothelial type)
- DGAT2 (diacylglycerol O-acyltransferase 2)
- LIPC (lipase C, hepatic type)
- CEL (carboxyl ester lipase)
- PNLIP (pancreatic lipase)
- PNPLA4 (patatin like domain 4, phospholipase and triacylglycerol lipase)
- CETP (cholesteryl ester transfer protein)
- APOE (apolipoprotein E)
- CPT2 (carnitine palmitoyltransferase 2)
- MOGAT1 (monoacylglycerol O-acyltransferase 1)
- DGAT1 (diacylglycerol O-acyltransferase 1)
- MGLL (monoglyceride lipase)
- LPL (lipoprotein lipase)
- LIPA (lipase A, lysosomal acid type)
- LIPE (lipase E, hormone sensitive type)
- CD36 (CD36 molecule (CD36 blood group))
- APOB (apolipoprotein B)
- APOA5 (apolipoprotein A5)
- CPT1A (carnitine palmitoyltransferase 1A)
- CPT1B (carnitine palmitoyltransferase 1B)
